# Nepafenac Action Pathway

Organism: Mus musculus
Source: PathWhiz, Enrichment Map gene sets
Note: members projected from human orthologs

Genes (28):
- Akr1c18 (aldo-keto reductase family 1, member C18)
- Alox12 (arachidonate 12-lipoxygenase)
- Alox12b (arachidonate 12-lipoxygenase, 12R type)
- Alox15 (arachidonate 15-lipoxygenase)
- Alox5 (arachidonate 5-lipoxygenase)
- Alox8 (arachidonate 8-lipoxygenase)
- Cbr1 (carbonyl reductase 1)
- Cyp2b10 (cytochrome P450, family 2, subfamily b, polypeptide 10)
- Cyp2c65 (cytochrome P450, family 2, subfamily c, polypeptide 65)
- Cyp2e1 (cytochrome P450, family 2, subfamily e, polypeptide 1)
- Cyp2j6 (cytochrome P450, family 2, subfamily j, polypeptide 6)
- Cyp2u1 (cytochrome P450, family 2, subfamily u, polypeptide 1)
- Cyp4a32 (cytochrome P450, family 4, subfamily a, polypeptide 32)
- Cyp4f15 (cytochrome P450, family 4, subfamily f, polypeptide 15)
- Cyp4f17 (cytochrome P450, family 4, subfamily f, polypeptide 17)
- Cyp4f18 (cytochrome P450, family 4, subfamily f, polypeptide 18)
- Ephx2 (epoxide hydrolase 2, cytoplasmic)
- Ggt1 (gamma-glutamyltransferase 1)
- Gpx1 (glutathione peroxidase 1)
- Lta4h (leukotriene A4 hydrolase)
- Ltc4s (leukotriene C4 synthase)
- Prxl2b (peroxiredoxin like 2B)
- Ptgds (prostaglandin D2 synthase (brain))
- Ptges (prostaglandin E synthase)
- Ptgis (prostaglandin I2 (prostacyclin) synthase)
- Ptgs1 (prostaglandin-endoperoxide synthase 1)
- Ptgs2 (prostaglandin-endoperoxide synthase 2)
- Tbxas1 (thromboxane A synthase 1, platelet)

Identifier: PW000679
